Organism: Homo sapiens
Source: Human Phenotype Ontology gene annotations

Genes with this phenotype in their diseases (3):
- HOXD13 (homeobox D13): Brachydactyly type E (ORPHA:93387, occasional)
- MAP3K20 (mitogen-activated protein kinase kinase kinase 20): Split-foot malformation-mesoaxial polydactyly syndrome (ORPHA:488232, frequent)
- PTHLH (parathyroid hormone like hormone): Brachydactyly type E (ORPHA:93387, occasional)

Further genes annotated to more specific terms (3):
- HOXA13 (homeobox A13)
- FIG4 (FIG4 phosphoinositide 5-phosphatase)
- VAC14 (VAC14 component of PIKFYVE complex)

Phenotype: Aplasia/Hypoplasia of the distal phalanx of the hallux
Identifier: HP:0010076
Synonyms: Absent/small outermost big toe bone; Absent/underdeveloped outermost big toe bone
Parent terms: is a Abnormality of the distal phalanx of the hallux; is a Aplasia/Hypoplasia of the phalanges of the hallux; is a Aplasia/Hypoplasia of the distal phalanges of the toes
Child terms with annotated genes: Aplasia of the distal phalanx of the hallux (2); Short distal phalanx of hallux (1)
